# PMC4167139-40478 2014 Article 9093.nxml--Up-regulated

Organism: Homo sapiens
Source: Enrichr library Rummagene signatures
Set type: gene sets mined from supplementary tables of open-access papers
Resource: https://rummagene.com/

Labelled up (16):
ERBIN NFKBIA CHSY1 PALLD MT1X ITPKB NUPR1 FAM107A TNIP2 SERPINA3 MT2A HSPB1 AEBP1 PTBP1 MSN HSPB8

Study: PMC4167139
